Relations of Homo sapiens IFIT2 in curated interaction databases, through Pathway Commons

IFIT2 interacts with BATF3 (IntAct/BioGRID) [PMID 28514442, 33961781]; CASTOR1 (BioGRID) [PMID 33961781]; CELF5 (BioGRID) [PMID 33961781]; CGAS (BioGRID) [PMID 30471916]; DBT (IntAct/BioGRID) [PMID 21642987]; DHX29 (BioGRID) [PMID 22939629]; DHX40 (BioGRID) [PMID 22939629]; DNAJA2 (IntAct/BioGRID) [PMID 21642987]; DNTTIP2 (IntAct/BioGRID) [PMID 30021884]; HNRNPA1 (IntAct/BioGRID) [PMID 21642987]; HNRNPA2B1 (IntAct/BioGRID) [PMID 21642987]; HNRNPAB (IntAct/BioGRID) [PMID 21642987]; HNRNPD (IntAct/BioGRID) [PMID 21642987]; HNRNPDL (IntAct/BioGRID) [PMID 21642987]; HNRNPL (IntAct/BioGRID) [PMID 21642987]; HOMER3 (IntAct/BioGRID) [PMID 28514442, 33961781]; HULC (BioGRID) [PMID 32572027]; IFI16 (BioGRID) [PMID 25693804]; IFIT1 (IntAct/DIP/BioGRID) [PMID 19416887, 21642987, 28514442, 33961781]; IFIT3 (IntAct/BioGRID/HPRD) [PMID 16189514, 21642987, 28514442, 31515488, 32296183, 33961781]; ILF2 (IntAct/BioGRID) [PMID 21642987]; ILF3 (IntAct/BioGRID) [PMID 21642987]; ISG15 (BioGRID) [PMID 16009940]; LMAN1 (BioGRID) [PMID 34079125]; LMNA (BioGRID) [PMID 24623722].
IFIT2 interacts with MATR3 (IntAct/BioGRID) [PMID 21642987]; MEOX2 (BioGRID) [PMID 32296183]; NUTM1 (BioGRID) [PMID 25416956, 32296183]; PABPC1 (IntAct/BioGRID) [PMID 21642987]; PABPC4 (IntAct/BioGRID) [PMID 21642987]; PHACTR4 (IntAct/BioGRID) [PMID 28514442, 33961781]; POLG2 (IntAct/BioGRID) [PMID 28514442, 33961781]; RAB11B (IntAct/BioGRID) [PMID 28514442]; RBPMS2 (BioGRID) [PMID 32296183]; RCN2 (IntAct/BioGRID) [PMID 21642987]; RIGI (BioGRID) [PMID 32513696]; RIOK1 (BioGRID) [PMID 21081503]; RPL31 (IntAct/BioGRID) [PMID 21642987]; RPLP1 (IntAct/BioGRID) [PMID 21642987]; SNRNP70 (IntAct/BioGRID) [PMID 21642987]; SNRPA (IntAct/BioGRID) [PMID 21642987]; SNRPA1 (IntAct/BioGRID) [PMID 21642987]; SNRPB (IntAct/BioGRID) [PMID 21642987]; SNRPB2 (IntAct/BioGRID) [PMID 21642987]; SNRPC (IntAct/BioGRID) [PMID 21642987]; SNRPD1 (IntAct/BioGRID) [PMID 21642987]; SNRPD2 (IntAct/BioGRID) [PMID 21642987]; SNRPD3 (IntAct/BioGRID) [PMID 21642987]; SNRPE (IntAct/BioGRID) [PMID 21642987]; SNRPF (IntAct/BioGRID) [PMID 21642987].
IFIT2 interacts with STING1 (IntAct/DIP) [PMID 19416887]; TES (BioGRID) [PMID 28378594]; TOE1 (IntAct/BioGRID) [PMID 21642987]; TRIM67 (BioGRID) [PMID 36215168]; TUBB (BioGRID) [PMID 21642987]; WWOX (BioGRID) [PMID 32296183]; WWP2 (BioGRID) [PMID 32296183]; YBX1 (IntAct/BioGRID) [PMID 21642987]; YBX3 (IntAct/BioGRID) [PMID 21642987].